Mitochondrial Gene Expression(Homo sapiens)
Homo sapiens, Harmonizome dataset WikiPathways Pathways 2014

Link: http://www.wikipathways.org/instance/WP391_r71373
Set type: pathway

Genes (19):
- SP1 (Sp1 transcription factor)
- GABPA (GA binding protein transcription factor subunit alpha)
- NRF1 (nuclear respiratory factor 1)
- MTERF1 (mitochondrial transcription termination factor 1)
- ESRRA (estrogen related receptor alpha)
- CREB1 (cAMP responsive element binding protein 1)
- MYEF2 (myelin expression factor 2)
- TFB2M (transcription factor B2, mitochondrial)
- PPRC1 (PPARG related coactivator 1)
- PPP3CA (protein phosphatase 3 catalytic subunit alpha)
- CAMK4 (calcium/calmodulin dependent protein kinase IV)
- HCFC1 (host cell factor C1)
- MTERF3 (mitochondrial transcription termination factor 3)
- PPARGC1B (PPARG coactivator 1 beta)
- POLRMT (RNA polymerase mitochondrial)
- TFB1M (transcription factor B1, mitochondrial)
- GABPB1 (GA binding protein transcription factor subunit beta 1)
- PPARGC1A (PPARG coactivator 1 alpha)
- TFAM (transcription factor A, mitochondrial)
